Organism: Mus musculus
Source: MSigDB 2026.2.Mm, Mammalian Phenotype Ontology

Members (10):
Atp7a, Cbfb, Eng, F13a1, Fga, Fgg, Gpr4, Lox, Pkp2, Runx1

Gene list: MP_HEMOPERITONEUM
blood in the peritoneal cavity
Exact source: MP:0005435
